# Eastern equine encephalitis virus nsP3 protein

Organism: Homo sapiens
Source: Enrichr library Virus-Host PPI P-HIPSTer 2020
Set type: human proteins that interact, or are predicted to interact, with a virus or viral protein
Resource: http://phipster.org/

Genes (22):
AHCY, APP, ARHGEF4, ATM, BRCA1, CSNK2A1, ELAVL1, FN1, GRB2, ITGA4, PSMD4, RB1, SFN, SRC, STAT1, STAT3, YWHAB, YWHAE, YWHAG, YWHAH, YWHAQ, YWHAZ
